Organism: Dictyostelium discoideum
Source: Gene Ontology annotations
Aspect: biological process
Evidence codes: IEA electronic annotation; IGI genetic interaction; IMP mutant phenotype

Genes annotated directly (8):
- rapB (Ras GTPase): involved in, IEA
- pkgB (SGK family protein kinase): acts upstream of or within, IGI with pkbA PMID:36106016 | involved in, IEA
- pkbA (AKT family protein kinase): acts upstream of or within, IGI with pkgB PMID:36106016 | involved in, IEA
- gefA (Ras guanine nucleotide exchange factor): involved in, IMP PMID:39990466; IEA
- ngap (C2 domain-containing protein): involved in, IMP PMID:39990466
- gacW (RhoGAP domain-containing protein): involved in, IMP PMID:35583107
- gefB (Ras guanine nucleotide exchange factor): involved in, IEA
- rapC (Ras GTPase): involved in, IEA

Further genes annotated to more specific terms (4):
- DDB_G0268624 (UPF0405 family protein)
- DDB_G0291009 (hypothetical protein)
- rapA (Ras GTPase)
- rasS (Ras GTPase)

GO term: regulation of cell migration
Any process that modulates the frequency, rate or extent of cell migration.
Identifier: GO:0030334
Parent terms: is a regulation of cell motility
Regulates: regulates cell migration
Child terms with annotated genes: positive regulation of cell migration (2); negative regulation of cell migration (5)
